Organism: Rattus norvegicus
Source: Rat Genome Database, Mammalian Phenotype annotations

Genes whose perturbation gives this phenotype (1):
- Ighm: PMID:21038471

Phenotype: decreased IgG level
less than normal immunoglobulin class G level
Identifier: MP:0001805
Synonyms: reduced IgG level
Parent terms: is a decreased immunoglobulin level; is a abnormal IgG level
